microRNA family: miR-962-5p
Species: Drosophila melanogaster
Database: TargetScan Fly 7.2
Method: predicted from conserved seed matches in 3' UTRs; 8mer sites are usually the strongest, then 7mer-m8 and 7mer-A1

Predicted targets whose best site is 7mer-a1 (30):
- Asap (ArfGAP with SH3 domain, ankyrin repeat and PH domain)
- CG10947 (uncharacterized protein)
- CG12851 (uncharacterized protein)
- CG42258 (uncharacterized protein)
- CG42324 (uncharacterized protein)
- CG43737 (uncharacterized protein)
- CG6178 (uncharacterized protein)
- CHES-1-like (Checkpoint suppressor 1-like)
- csw (corkscrew)
- cv-c (crossveinless c)
- CycD (Cyclin D)
- Dek (Dek)
- eIF3k (eukaryotic translation initiation factor 3 subunit k)
- EndoA (Endophilin A)
- fdl (fused lobes)
- fz2 (frizzled 2)
- Glut4EF (Glucose transporter 4 enhancer factor)
- hth (homothorax)
- lig (lingerer)
- Max (Max)
- mbl (muscleblind)
- Mgtor (Megator)
- mip120 (Myb-interacting protein 120)
- MRP (Multidrug-Resistance like Protein 1)
- plum (plum)
- pygo (pygopus)
- Rbp9 (RNA-binding protein 9)
- Sfmbt (Scm-related gene containing four mbt domains)
- su(Hw) (suppressor of Hairy wing)
- w-cup (world cup)

Predicted targets whose best site is 7mer-m8 (37):
Syt14, tnc, Fs(2)Ket, CG1909, CG4829, CG5953, ftz-f1, SERCA, Pa1, sns, U2A, tipE, odd, Golgin245, Ubc6, Ilp8, Sdr, Top1, Trf2, PTP-ER, heca, futsch, CG12826, CG18675, CG14110,
tamo, ps, CG44422, pico, CG17159, mira, CG17162, nord, Coq9, CG1172, CG6325, Coa7

Predicted targets whose best site is 8mer (61):
- agt (O-6-alkylguanine-DNA alkyltransferase)
- alpha-Man-Ia (alpha-Mannosidase class I a)
- app (approximated)
- aqz (aaquetzalli)
- Atf3 (Activating transcription factor 3)
- Atg18b (Autophagy-related 18b)
- babo (baboon)
- betaCOP (Coat Protein (coatomer) beta)
- bisc (biscotti)
- Camta (Calmodulin-binding transcription activator)
- CanA-14F (Calcineurin A at 14F)
- caup (caupolican)
- CBP (sarcoplasmic calcium-binding protein)
- Cdk4 (Cyclin-dependent kinase 4)
- CG11099 (uncharacterized protein)
- CG11406 (uncharacterized protein)
- CG12075 (uncharacterized protein)
- CG15356 (uncharacterized protein)
- CG31687 (uncharacterized protein)
- CG31688 (uncharacterized protein)
- CG32278 (uncharacterized protein)
- CG3823 (uncharacterized protein)
- CG8188 (uncharacterized protein)
- CG8578 (uncharacterized protein)
- CG9760 (uncharacterized protein)
- Clk (Clock)
- CNBP (CCHC-type zinc finger nucleic acid binding protein)
- didum (dilute class unconventional myosin)
- Dop1R1 (Dopamine 1-like receptor 1)
- drd (drop dead)
- Dyb (Dystrobrevin)
- ed (echinoid)
- Fas1 (Fasciclin 1)
- fbl (fumble)
- fwe (flower)
- GABA-B-R1 (metabotropic GABA-B receptor subtype 1)
- HDAC6 (Histone deacetylase 6)
- Hs3st-A (Heparan sulfate 3-O sulfotransferase-A)
- Itgbn (Integrin betanu subunit)
- jeb (jelly belly)
- l(3)neo38 (lethal (3) neo38)
- NfI (Nuclear factor I)
- Nuak (Nuak family kinase)
- Oatp74D (Organic anion transporting polypeptide 74D)
- phyl (phyllopod)
- Polr2M (RNA polymerase II subunit M)
- psq (pipsqueak)
- Ptip (PAX transcription activation domain interacting protein)
- sbb (scribbler)
- SF2 (Splicing factor 2)
- sff (sugar-free frosting)
- Socs16D (Suppressor of Cytokine Signaling at 16D)
- SP2353 (SP2353)
- Svil (Supervillin)
- Tango14 (Transport and Golgi organization 14)
- Tnpo (Transportin)
- Tob (Transducer of ERBB2)
- Tpst (Tyrosylprotein sulfotransferase)
- Trim9 (Tripartite motif containing 9)
- ttm50 (tiny tim 50)
- Unc-115a (Uncoordinated 115a)
